# intestinal pseudo-obstruction

Organism: Xenopus laevis
Source: Alliance of Genome Resources disease annotations
Evidence codes: IEA electronic annotation

A colonic disease that is characterized by bowel obstruction resulting from impairment of the muscle contractions that move food through the digestive tract.

Associated genes (2):
- myh11.L (myosin heavy chain 11 L homeolog): implicated via orthology, IEA based on MYH11 (Hsa)
- myh11.S (myosin heavy chain 11 S homeolog): implicated via orthology, IEA based on MYH11 (Hsa)

Further genes annotated to more specific terms (13):
rrm2b.S, myl9.S, mylkl.L, sgo1.L, lmod1.S, flna.S, myl9.L, erbb3.L, erbb3.S, flna.L, mylk.L, lmod1.L, mylk.S

Identifier: DOID:0080072
Synonyms: chronic idiopathic intestinal pseudo-obstruction; chronic intestinal pseudo-obstruction; chronic intestinal pseudoobstruction; deficiency of argyrophil myenteric plexus; enteric neuropathy; familial visceral neuropathy, autosomal recessive
Parent terms: is a colonic disease; is a ileus; is a nervous system disease
Child terms with annotated genes: chronic atrial and intestinal dysrhythmia (1); megacystis-microcolon-intestinal hypoperistalsis syndrome (9); mitochondrial DNA depletion syndrome 8A (1); neuronal intestinal dysplasia type A (2); X-linked chronic idiopathic intestinal pseudo-obstruction (2); Familial Visceral Myopathy (9)
